Organism: Homo sapiens
Source: miEAA, GO Annotations indirect mature

microRNAs (196):
hsa-let-7a-2-3p, hsa-let-7g-3p, hsa-miR-1-3p, hsa-miR-100-3p, hsa-miR-101-3p, hsa-miR-103a-3p, hsa-miR-106b-5p, hsa-miR-1205, hsa-miR-1207-5p, hsa-miR-1208, hsa-miR-122-5p, hsa-miR-1238-5p, hsa-miR-124-5p, hsa-miR-1252-3p, hsa-miR-1255b-2-3p, hsa-miR-125a-3p, hsa-miR-1267, hsa-miR-1273h-5p, hsa-miR-1277-5p, hsa-miR-128-3p, hsa-miR-129-5p, hsa-miR-1304-3p, hsa-miR-137-3p, hsa-miR-143-5p, hsa-miR-148b-3p,
hsa-miR-149-3p, hsa-miR-155-3p, hsa-miR-155-5p, hsa-miR-15a-5p, hsa-miR-15b-5p, hsa-miR-16-5p, hsa-miR-181a-5p, hsa-miR-181b-5p, hsa-miR-181c-5p, hsa-miR-181d-5p, hsa-miR-182-3p, hsa-miR-182-5p, hsa-miR-190a-3p, hsa-miR-192-5p, hsa-miR-195-5p, hsa-miR-203b-3p, hsa-miR-204-5p, hsa-miR-21-5p, hsa-miR-211-5p, hsa-miR-212-5p, hsa-miR-215-5p, hsa-miR-217-5p, hsa-miR-223-5p, hsa-miR-24-3p, hsa-miR-26b-5p,
hsa-miR-27b-3p, hsa-miR-297, hsa-miR-29a-3p, hsa-miR-30a-5p, hsa-miR-30b-3p, hsa-miR-3135b, hsa-miR-3151-3p, hsa-miR-3163, hsa-miR-3177-5p, hsa-miR-3180-5p, hsa-miR-3182, hsa-miR-3192-3p, hsa-miR-3192-5p, hsa-miR-32-5p, hsa-miR-329-3p, hsa-miR-33a-5p, hsa-miR-345-3p, hsa-miR-346, hsa-miR-34c-3p, hsa-miR-3529-5p, hsa-miR-362-3p, hsa-miR-3620-3p, hsa-miR-3646, hsa-miR-3652, hsa-miR-3659,
hsa-miR-367-5p, hsa-miR-3685, hsa-miR-3689a-3p, hsa-miR-3689b-3p, hsa-miR-3689c, hsa-miR-379-5p, hsa-miR-3924, hsa-miR-3941, hsa-miR-424-5p, hsa-miR-4255, hsa-miR-4284, hsa-miR-431-5p, hsa-miR-4423-5p, hsa-miR-4430, hsa-miR-4438, hsa-miR-4446-5p, hsa-miR-4451, hsa-miR-4477b, hsa-miR-448, hsa-miR-449a, hsa-miR-449b-3p, hsa-miR-4514, hsa-miR-4517, hsa-miR-4519, hsa-miR-451a,
hsa-miR-455-3p, hsa-miR-4650-3p, hsa-miR-4650-5p, hsa-miR-4652-3p, hsa-miR-4658, hsa-miR-466, hsa-miR-4662a-5p, hsa-miR-4670-3p, hsa-miR-4692, hsa-miR-4712-3p, hsa-miR-4728-5p, hsa-miR-4731-3p, hsa-miR-4755-5p, hsa-miR-4757-3p, hsa-miR-4757-5p, hsa-miR-4758-5p, hsa-miR-4762-3p, hsa-miR-4763-3p, hsa-miR-4772-3p, hsa-miR-4775, hsa-miR-4786-3p, hsa-miR-4801, hsa-miR-484, hsa-miR-493-5p, hsa-miR-497-5p,
hsa-miR-5006-3p, hsa-miR-500a-3p, hsa-miR-5011-5p, hsa-miR-504-3p, hsa-miR-511-3p, hsa-miR-520a-5p, hsa-miR-525-5p, hsa-miR-539-5p, hsa-miR-548a-3p, hsa-miR-548ar-3p, hsa-miR-548az-3p, hsa-miR-548e-3p, hsa-miR-548e-5p, hsa-miR-548f-3p, hsa-miR-556-3p, hsa-miR-5580-3p, hsa-miR-5582-3p, hsa-miR-567, hsa-miR-5693, hsa-miR-5698, hsa-miR-574-5p, hsa-miR-584-5p, hsa-miR-603, hsa-miR-623, hsa-miR-627-3p,
hsa-miR-628-3p, hsa-miR-634, hsa-miR-6499-3p, hsa-miR-6501-5p, hsa-miR-651-3p, hsa-miR-6511b-5p, hsa-miR-655-3p, hsa-miR-671-5p, hsa-miR-6744-3p, hsa-miR-6760-3p, hsa-miR-6779-5p, hsa-miR-6780a-5p, hsa-miR-6785-5p, hsa-miR-6790-5p, hsa-miR-6791-3p, hsa-miR-6799-5p, hsa-miR-6807-3p, hsa-miR-6808-5p, hsa-miR-6811-5p, hsa-miR-6813-3p, hsa-miR-6829-3p, hsa-miR-6832-3p, hsa-miR-6832-5p, hsa-miR-6838-5p, hsa-miR-6858-3p,
hsa-miR-6867-5p, hsa-miR-6878-3p, hsa-miR-6883-5p, hsa-miR-6890-3p, hsa-miR-6893-5p, hsa-miR-7-5p, hsa-miR-7106-5p, hsa-miR-7151-3p, hsa-miR-7158-3p, hsa-miR-744-3p, hsa-miR-7856-5p, hsa-miR-8057, hsa-miR-8485, hsa-miR-891a-3p, hsa-miR-9-5p, hsa-miR-92a-3p, hsa-miR-92b-3p, hsa-miR-93-3p, hsa-miR-940, hsa-miR-99a-5p, hsa-miR-99b-5p

microRNA set: perinuclear endoplasmic reticulum (GO:0097038)
